# irak2

Organism: Homo sapiens
Source: Harmonizome dataset GeneRIF Biological Term Annotations
Set type: biological term
Association: gene-biological term associations from literature-supported statements describing functions of genes
Measurement: association by literature curation

interleukin-1 receptor-associated kinase 2. IRAK2 encodes the interleukin-1 receptor-associated kinase 2, one of two putative serine/threonine kinases that become associated with the interleukin-1 receptor (IL1R) upon stimulation. IRAK2 is reported to participate in the IL1-induced upregulation of NF-kappaB. [provided by RefSeq, Jul 2008] (NCBI Entrez Gene Database, 3656)

Genes (14):
MIR146A, MIR373, CTCF, TNFSF9, PIK3CA, NFKB1, TLR4, MYD88, TRAF6, IRAK2, IRAK1, SRC, IRAK4, LAMP1
